Compound: A-803467
Species: Homo sapiens
Database: Probes & Drugs

Targets (12):
- ADORA3 (adenosine A3 receptor): biochemical pActivity 4.92
- SCN9A (sodium voltage-gated channel alpha subunit 9): biochemical pActivity 5.17; cellular pActivity 4.81
- DRD1 (dopamine receptor D1): biochemical pActivity 5.16
- HTR1A (5-hydroxytryptamine receptor 1A): biochemical pActivity 5.0
- OPRM1 (opioid receptor mu 1): biochemical pActivity 5.0
- SCN5A (sodium voltage-gated channel alpha subunit 5): biochemical pActivity 5.13; cellular pActivity 4.8
- ADORA2A (adenosine A2a receptor): biochemical pActivity 5.0
- SCN10A (sodium voltage-gated channel alpha subunit 10): blocker; biochemical pActivity 7.5; cellular pActivity 7.6
- CNR1 (cannabinoid receptor 1): biochemical pActivity 5.0
- SCN3A (sodium voltage-gated channel alpha subunit 3): biochemical pActivity 5.61; cellular pActivity 5.27
- SCN2A (sodium voltage-gated channel alpha subunit 2): biochemical pActivity 5.13; cellular pActivity 5.07
- HTR2A (5-hydroxytryptamine receptor 2A): biochemical pActivity 5.52
